# CASP7

Organism: Homo sapiens
Source: miEAA, NPInter mature

microRNAs (33):
hsa-miR-10b-3p hsa-miR-1206 hsa-miR-1208 hsa-miR-1276 hsa-miR-129-2-3p hsa-miR-130a-3p hsa-miR-130b-3p hsa-miR-190a-5p hsa-miR-190b-5p hsa-miR-197-3p hsa-miR-19a-3p hsa-miR-19b-1-5p hsa-miR-19b-2-5p hsa-miR-224-3p hsa-miR-2278 hsa-miR-301a-3p hsa-miR-301b-3p hsa-miR-3138 hsa-miR-3182 hsa-miR-33a-3p hsa-miR-33b-3p hsa-miR-367-3p hsa-miR-4295 hsa-miR-431-5p hsa-miR-4320
hsa-miR-450b-3p hsa-miR-454-3p hsa-miR-519a-3p hsa-miR-519b-3p hsa-miR-519c-3p hsa-miR-544a hsa-miR-545-3p hsa-miR-556-3p
